Organism: Mus musculus
Source: miEAA, miRTarBase mature

microRNAs (1):
mmu-miR-181a-5p

microRNA set: Naa16
